Compound: CGP-60474
Species: Homo sapiens
Database: DGIdb

Targets (6):
- CDK5 (cyclin dependent kinase 5): DTC
- CDK5R1 (cyclin dependent kinase 5 regulatory subunit 1): DTC
- ATAD5 (ATPase family AAA domain containing 5): DTC
- HTT (huntingtin): DTC
- XBP1 (X-box binding protein 1): DTC
- SMAD3 (SMAD family member 3): DTC
